Organism: Danio rerio
Source: Alliance of Genome Resources disease annotations
Evidence codes: IEA electronic annotation

Associated genes (1):
- smpd1 (sphingomyelin phosphodiesterase 1): implicated via orthology, IEA based on SMPD1 (Hsa)

Disease: Niemann-Pick disease type B
A Niemann-Pick disease characterized by visceral involvement only and survival into adulthood that has material basis in an autosomal recessive mutation of the SMPD1 gene on chromosome 11p15.4.
Identifier: DOID:0070112
Synonyms: acid sphingomyelinase deficiency, visceral type; Niemann Pick's disease type B; Niemann-Pick disease, adult non neuronopathic; Niemann-Pick disease, non neuronopathic type; Niemann-Pick disease, visceral; sphingomyelin/cholesterol lipidosis
Parent terms: is a Niemann-Pick disease
